small ribosomal subunit
Saccharomyces cerevisiae S288C, Gene Ontology annotations

The smaller of the two subunits of a ribosome.

Identifier: GO:0015935
Synonyms: ribosomal small subunit
Parent terms: is a ribosomal subunit
Child terms with annotated genes: organellar small ribosomal subunit (37); cytosolic small ribosomal subunit (62)
Aspect: cellular component
Evidence codes: IBA biological aspect of ancestor; IDA direct assay; IEA electronic annotation

Genes annotated directly (1):
- GCN2 (serine/threonine-protein kinase GCN2): part of, IDA PMID:2038314

Genes annotated directly: part of, IEA (13):
- MRP4 (mitochondrial 37S ribosomal protein uS2m MRP4)
- MRPS12 (mitochondrial 37S ribosomal protein uS12m MRPS12)
- RPS0A (40S ribosomal protein uS2 RPS0A)
- RPS0B (40S ribosomal protein uS2 RPS0B)
- RPS15 (40S ribosomal protein uS19 RPS15)
- RPS2 (40S ribosomal protein uS5 RPS2)
- RPS20 (40S ribosomal protein uS10 RPS20)
- RPS23A (40S ribosomal protein uS12 RPS23A)
- RPS23B (40S ribosomal protein uS12 RPS23B)
- RPS3 (40S ribosomal protein uS3 RPS3)
- RPS5 (40S ribosomal protein uS7 RPS5)
- RPS9A (40S ribosomal protein uS4 RPS9A)
- RPS9B (40S ribosomal protein uS4 RPS9B)

Genes annotated directly: part of, IBA (4):
- RSM10 (mitochondrial 37S ribosomal protein uS10m RSM10)
- RPS18B (40S ribosomal protein uS13 RPS18B)
- RPS18A (40S ribosomal protein uS13 RPS18A)
- SWS2 (mitochondrial 37S ribosomal protein uS13m SWS2)

Further genes annotated to more specific terms (82):
MRP17, RPS31, RPS24A, RSM7, RPS7B, RSM25, RPS27B, RPS21A, RPS29A, MRP10, RPS17B, RSM28, RPS4B, RDN18-2, QRI5, RPS16B, RPS28A, MRPS35, RPS6A, RPS1B, 15S_RRNA, RSM27, RPS26A, MRPS18, PAT1,
RSM23, RPS19A, RPS29B, MRPS17, RPS27A, RPS17A, RSM22, RPS13, RPS11A, RPS30A, FYV4, MRPS16, RPS28B, RPS10B, RPS4A, RPS7A, RPS10A, MRPS9, MRPS5, RPS30B, RPS24B, RPS21B, MRP51, NAM9, MRP1,
PET123, VAR1, RPS14A, MRP2, RPS11B, RPS1A, RDN18-1, MRPS28, RPS25A, FUN12, MRP13, RSM18, RPS6B, RPS16A, MRPS8, RPS22B, RSM26, RPS14B, SIS1, RSM19, RPS8B, EHD3, MRP21, RPS25B, RPS8A,
ASC1, PPE1, RPS12, RPS19B, RPS22A, RSM24, RPS26B
